Organism: Homo sapiens
Source: PTMsigDB
Category: NetPath pathway sites

Proteins with sites that go up (28):
- AKT1 (AKT serine/threonine kinase 1): S473 up; T308 up
- BAD (BCL2 associated agonist of cell death): S99 up
- CREB1 (cAMP responsive element binding protein 1): S133 up; PMID 21340650
- ELK1 (ETS transcription factor ELK1): S383 up
- FOXO3 (forkhead box O3): S253 up; T32 up
- GSK3A (glycogen synthase kinase 3 alpha): S21 up
- GSK3B (glycogen synthase kinase 3 beta): S9 up
- JUN (Jun proto-oncogene, AP-1 transcription factor subunit): S243 up; S63 up; PMID 21340650
- MAP2K1 (mitogen-activated protein kinase kinase 1): S218 up; S222 up
- MAP2K2 (mitogen-activated protein kinase kinase 2): S222 up
- MAPK1 (mitogen-activated protein kinase 1): T185 up; Y187 up
- MAPK14 (mitogen-activated protein kinase 14): T180 up; Y182 up
- MAPK3 (mitogen-activated protein kinase 3): T202 up; Y204 up
- MAPK8 (mitogen-activated protein kinase 8): T183 up; Y185 up
- MAPK9 (mitogen-activated protein kinase 9): T183 up; Y185 up
- MYL9 (myosin light chain 9): S20 up; T19 up
- PLA2G4A (phospholipase A2 group IVA): S505 up
- PRKAA1 (protein kinase AMP-activated catalytic subunit alpha 1): T183 up
- PRKAB1 (protein kinase AMP-activated non-catalytic subunit beta 1): S108 up
- PRKCA (protein kinase C alpha): T638 up
- PRKCB (protein kinase C beta): T641 up
- PRKCD (protein kinase C delta): S645 up; T507 up
- RELA (RELA proto-oncogene, NF-kB subunit): S536 up
- RPS6KA1 (ribosomal protein S6 kinase A1): S221 up; S380 up; T573 up
- RPS6KA5 (ribosomal protein S6 kinase A5): S212 up; S376 up; T581 up
- SRC (SRC proto-oncogene, non-receptor tyrosine kinase): Y419 up
- STAT3 (signal transducer and activator of transcription 3): S727 up
- ZAP70 (zeta chain of T cell receptor associated protein kinase 70): Y319 up; Y493 up

Signature: LEPTIN PATHWAY
